# atypical hemolytic-uremic syndrome

Organism: Xenopus laevis
Source: Alliance of Genome Resources disease annotations
Evidence codes: IEA electronic annotation

A complement deficiency that is characterized by mechanical hemolytic anemia, thrombocytopenia, and renal dysfunction.

Associated genes (9):
- adamts13.L (ADAM metallopeptidase with thrombospondin type 1 motif 13 L homeolog): marker via orthology, IEA based on ADAMTS13 (Hsa)
- cfb.S (complement factor B S homeolog): implicated via orthology, IEA based on CFB (Hsa)
- cfh.S (complement factor H S homeolog): implicated via orthology, IEA based on CFH (Hsa)
- c3.L (complement C3 L homeolog): implicated via orthology, IEA based on C3 (Hsa)
- cfh.L (complement factor H L homeolog): implicated via orthology, IEA based on CFH (Hsa)
- cfi.S (complement factor I S homeolog): implicated via orthology, IEA based on CFI (Hsa)
- cfb.L (complement factor B L homeolog): implicated via orthology, IEA based on CFB (Hsa)
- cfi.L (complement factor I L homeolog): implicated via orthology, IEA based on CFI (Hsa)
- c3.S (complement C3 S homeolog): implicated via orthology, IEA based on C3 (Hsa)

Identifier: DOID:0080301
Synonyms: atypical hemolytic-uremic syndromes; FAMILIAL ATYPICAL HEMOLYTIC-UREMIC SYNDROME; Nonenteropathic HUS; Non Shiga Like Toxin Associated HUS; Non Stx Hus
Parent terms: is a hemolytic-uremic syndrome; is a complement deficiency
